# Primary central nervous system lymphoma

Organism: Homo sapiens
Source: DisGeNET, all sources
Class: Neoplastic Process

Score 0.3 or more (1):
- TBL1XR1 (TBL1X/Y related 1)

Score 0.1 to 0.3 (2):
- MTX1 (metaxin 1)
- MYD88 (MYD88 innate immune signal transduction adaptor)

Score below 0.1, mostly text-mined (153):
BCL6, IL10, BCL2, CD79B, CSF2, LAMC2, IGH, MGMT, BTK, PDCD1, STAT3, CXCL13, CD274, MS4A1, CDKN2A, HDC, IRF4, MYC, ABCB1, TNFSF13B, SMUG1, KRT20, ETV6, IL4, MME,
PIK3CA, PIK3CB, PIM1, PIK3CD, PIK3CG, CXCL12, SLC19A1, SPP1, PDLIM7, TBC1D9, TNFRSF13B, IGHV4-34, PDCD1LG2, MIR21, FAS, ARR3, ASL, SERPINC1, B2M, TNFRSF17, BCR, PRDM1, CANX, CASR, CD19,
CD34, CD68, CD79A, CDKN1A, CDKN1B, CCR7, CXADR, DAPK1, DHFR, DSC3, EBF1, EIF4EBP1, MTOR, HCRT, HDGF, IDH1, CXCL8, ITGB2, IVL, MBP, MRC1, MSH2, MT-CO2, MTHFR, MTR,
NFKB1, NFKBIE, PECAM1, PRKAR1A, PRKCD, PTGS2, PTPN6, PTPRK, RFC1, RNU2-1, RPS6KA1, RPS6KA2, RPS6KA3, S100A10, CCL2, CCL19, SLC2A1, SPG7, STAT6, TCN2, TFRC, TNF, TNFAIP3, TP53, TYMS,
TYRO3, VEGFA, BTG2, ARHGEF5, KMT2D, NR0B2, HRK, TNFSF13, PROM1, TIMELESS, TOX, NR1I3, CEBPZ, TRIM13, CIB1, ANP32B, GNA13, MALT1, PASK, IBTK, TENM4, HAVCR1, FOXP1, PDCD4, IGK,
FOXP3, EXOSC3, ISYNA1, RTEL1, PPP1R9A, CIP2A, RTN4R, CCDC8, CARD11, PWWP3A, AZIN2, SAMD14, GADL1, IRF2BP2, MIRLET7B, MIR155, MIR184, MIR19B1, MIR30C1, MIR30C2, MIR30D, MIR93, MIR370, CXADRP1, LOC102723407,
LOC102724971, MTCO2P12, H3P10

UMLS: C0280803
